# positive regulation of vascular endothelial cell proliferation

Organism: Gallus gallus
Source: Gene Ontology annotations
Aspect: biological process
Evidence codes: IEA electronic annotation

Any process that activates or increases the frequency, rate or extent of vascular endothelial cell proliferation.

Genes annotated directly: involved in, IEA (5):
ADAM17, AKT3, FGFR1, ITGA4, PLCG1

Identifier: GO:1905564
Synonyms: up regulation of vascular endothelial cell proliferation; up-regulation of vascular endothelial cell proliferation; upregulation of vascular endothelial cell proliferation
Parent terms: is a positive regulation of endothelial cell proliferation; is a regulation of vascular endothelial cell proliferation
Regulates: positively regulates vascular endothelial cell proliferation
